# Mucin type O-glycan biosynthesis

Organism: Homo sapiens
Source: Enrichr library KEGG 2021 Human
Set type: genes taking part in a curated pathway
Resource: https://www.kegg.jp/

Genes (36):
GALNT4 GALNT9 GALNT16 B3GNT3 ST6GALNAC2 ST6GALNAC3 GALNTL5 ST6GALNAC1 GCNT3 GALNT6 GALNT18 B4GALT5 B3GNT6 C1GALT1C1L C1GALT1C1 GALNT1 ST3GAL1 GCNT1 GALNT2 GALNT14 POC1B-GALNT4 GALNT8 GALNT12 GALNT5 GALNT7
ST3GAL2 GCNT4 GALNTL6 GALNT10 GALNT3 GALNT17 GALNT15 ST6GALNAC4 C1GALT1 GALNT11 GALNT13
